# nonsyndromic

Organism: Homo sapiens
Source: Harmonizome dataset GeneRIF Biological Term Annotations
Set type: biological term
Association: gene-biological term associations from literature-supported statements describing functions of genes
Measurement: association by literature curation

Genes (230):
ABCA4, ACTA2, AGT, ALX4, ANKRD26, ARX, AXIN2, BAP1, BBS1, BBS9, BMP2, BMP4, BSND, CATSPER1, CC2D1A, CCDC88C, CDH1, CDH23, CDK5R1, CEP290, CFC1, CHD7, CKAP4, CLN3, COCH,
COL11A2, COL2A1, COL4A1, COL4A6, CRISPLD1, CRISPLD2, CRYM, CYP26A1, CYP26C1, DCX, DFNB45, DFNB55, DHDDS, DHFR, DKK1, DLG3, DLX1, DMRT1, DOLK, DSPP, DUSP6, EDA, EDARADD, EGFR, ELN,
ESPN, ESR1, ESRRB, EYA1, EYS, FBXO31, FBXW4, FGF10, FGF12, FGF18, FGF3, FGF7, FGF9, FGFR1, FH, FKBP4, FLCN, FLNA, FOXE1, FOXL2, FRAS1, FREM2, FTSJ1, G6PC3, GABRB3,
GAD1, GATA4, GINGF3, GIPC3, GJA1, GJB2, GJB3, GJB6, GJC1, GLI3, GPSM2, GREM1, GRIK2, GRXCR1, GTPBP3, HAND1, HAS2, HCFC1, HERC2, HES7, HGF, HOXA2, HUWE1, ILDR1, IRF6,
IRS1, JAG2, KARS1, KCNJ10, KCNJ2, KCNQ4, KLF8, LHFPL5, LOXHD1, LRTOMT, MAFB, MAGT1, MAN1B1, MARVELD2, MCHR1, MECP2, MED23, MESP2, METTL23, MFSD8, MICA, MID1, MIR140, MMP9, MRX82,
MSX1, MT-CO2, MT-ND1, MT-TS1, MTHFR, MTO1, MTR, MYF5, MYH14, MYH9, MYO15A, MYO1A, MYO3A, MYO6, MYO7A, MYP1, NECTIN1, NECTIN2, NEUROD1, NKX2-5, NLGN4X, NODAL, NOG, NOTCH1, NR4A2,
NRG3, OFC3, OMG, OTOA, OTOF, OTOG, PAX9, PCDH15, PDE6B, PHOX2B, PJVK, POU3F4, POU4F3, PRDM16, PRKAR1A, PRPF31, PRPH2, PRPS1, PRSS12, PTCH1, PTH1R, PTPRQ, PVR, RAC1, ROR2,
RPS6KA3, SDHC, SERPINB6, SHH, SIX3, SKI, SLC12A6, SLC17A8, SLC19A1, SLC24A5, SLC25A38, SLC26A4, SLC26A5, SOBP, SOX9, SPATA16, STBMS1, STXBP1, SUMO1, SYNGAP1, TBC1D24, TBL1Y, TBX1, TBX22, TCN2,
TECR, TECTA, TFAP2A, TFAP2B, TGFA, TGFB1, TGFB3, TMC1, TMIE, TMPRSS3, TNC, TP53, TP63, TPRN, TRAPPC9, TRIOBP, TRMU, TTC8, TUSC3, USH1C, USH2A, VAX1, VCL, VHL, WASHC4,
WFS1, WNT10A, ZFPM2, ZIC2, ZNF385B
